GO term: positive regulation of natural killer cell degranulation
Species: Macaca mulatta
Database: Gene Ontology annotations
Description: Any process that activates or increases the frequency, rate or extent of natural killer cell degranulation.
Identifier: GO:0043323
Synonyms: positive regulation of natural killer cell granule exocytosis; positive regulation of NK cell degranulation; positive regulation of NK cell granule exocytosis; up regulation of natural killer cell degranulation; up-regulation of natural killer cell degranulation; upregulation of natural killer cell degranulation
Parent terms: is a positive regulation of leukocyte degranulation; is a regulation of natural killer cell degranulation; is a positive regulation of natural killer cell mediated cytotoxicity
Regulates: positively regulates natural killer cell degranulation
Aspect: biological process
Evidence codes: IEA electronic annotation; ISS sequence or structural similarity

Genes annotated directly (3):
- KLRC2 (killer cell lectin like receptor C2): involved in, ISS
- MAMU-F (major histocompatibility complex, class I, F): involved in, IEA
- AP1G1 (adaptor related protein complex 1 subunit gamma 1): involved in, IEA
